# cardiac muscle cell differentiation

Organism: Xenopus tropicalis
Source: Gene Ontology annotations
Aspect: biological process
Evidence codes: IBA biological aspect of ancestor

The process in which a cardiac muscle precursor cell acquires specialized features of a cardiac muscle cell. Cardiac muscle cells are striated muscle cells that are responsible for heart contraction.

Genes annotated directly (1):
- myocd (myocardin): involved in, IBA

Further genes annotated to more specific terms (12):
tcap, speg, LOC105948415, ttn, mylk3, alpk3, hmcn1, fhod3, nrap, nrg1, nebl, obscn

Identifier: GO:0055007
Synonyms: cardiomyocyte differentiation
Parent terms: is a cardiocyte differentiation; is a striated muscle cell differentiation; part of cardiac muscle tissue development
Child terms with annotated genes: cardiac muscle cell development (12)
